iModulon: Transport-1 iModulon
Species: Streptococcus pyogenes
Database: iModulonDB, dataset modulome
Category: Uncharacterized
Method: independent component analysis of an RNA expression compendium
Expression variance explained: 0.58%

Member genes:
- adhP (SP5448_00305): ethanol-active dehydrogenase/acetaldehyde-active reductase [Energy production and conversion]
- idi (SP5448_00545): hypothetical protein [Lipid transport and metabolism]
- comGC (SP5448_00615): competence protein ComG [Intracellular trafficking, secretion, and vesicular transport]
- pepA (SP5448_00660): glutamyl aminopeptidase [Carbohydrate transport and metabolism]
- nadC (SP5448_01020): nicotinate-nucleotide pyrophosphorylase [Coenzyme transport and metabolism]
- thiD (SP5448_01475): phosphomethylpyrimidine kinase [Coenzyme transport and metabolism]
- hmpT (SP5448_01480): membrane protein [Function unknown]
- ywlG (SP5448_01485): hypothetical protein [Function unknown]
- dnaJ (SP5448_02050): molecular chaperone DnaJ [Posttranslational modification, protein turnover, chaperones]
- SP5448_02315: hypothetical protein [Function unknown]
- SP5448_02360: hypothetical protein [Function unknown]
- SP5448_02540: PTS galactose transporter subunit IIA [Carbohydrate transport and metabolism]
- nagA (SP5448_02610): N-acetylglucosamine-6-phosphate deacetylase [Carbohydrate transport and metabolism]
- rumA_1 (SP5448_02990): RNA methyltransferase [Translation, ribosomal structure and biogenesis]
- SP5448_03120: shikimate kinase [Nucleotide transport and metabolism]
- SP5448_03735: holin [Function unknown]
- SP5448_04445: hypothetical protein [Function unknown]
- SP5448_04550: hypothetical protein [Function unknown]
- fhs_1 (SP5448_04975): formate--tetrahydrofolate ligase [Nucleotide transport and metabolism]
- trmFO (SP5448_05140): tRNA (uracil-5-)-methyltransferase [Translation, ribosomal structure and biogenesis]
- folK (SP5448_05470): 2-amino-4-hydroxy-6-hydroxymethyldihydropteridine pyrophosphokinase [Coenzyme transport and metabolism]
- folB (SP5448_05475): dihydroneopterin aldolase [Coenzyme transport and metabolism]
- folP (SP5448_05480): dihydropteroate synthase [Coenzyme transport and metabolism]
- pepV (SP5448_05610): dipeptidase PepV [Amino acid transport and metabolism]
- SP5448_06230: transposase [Replication, recombination and repair]
- gor (SP5448_06415): glutathione reductase [Energy production and conversion]
- SP5448_07380: multidrug ABC transporter permease [Function unknown]
- SP5448_07385: ABC transporter permease [Function unknown]
- fpg (SP5448_07490): 5-hydroxymethyluracil DNA glycosylase [Replication, recombination and repair]
- mutR_2 (SP5448_07495): transcriptional regulator [Transcription]
- SP5448_07555: bacteriocin [Function unknown]
- SP5448_07560: bacteriocin [Function unknown]
- SP5448_08890: endoribonuclease L-PSP [Translation, ribosomal structure and biogenesis]
